Organism: Homo sapiens
Source: Harmonizome dataset GDSC Cell Line Gene Expression Profiles
Set type: cell line
Association: gene-cell line associations by differential expression of gene across cell lines
Measurement: gene expression by microarray

High expression (107):
- VAC14 (VAC14 component of PIKFYVE complex)
- NUDT6 (nudix hydrolase 6)
- NR3C2 (nuclear receptor subfamily 3 group C member 2)
- CYLD (CYLD lysine 63 deubiquitinase)
- PTX3 (pentraxin 3)
- HEATR3 (HEAT repeat containing 3)
- FGF2 (fibroblast growth factor 2)
- OGFOD1 (2-oxoglutarate and iron dependent oxygenase domain containing 1)
- PVT1 (Pvt1 oncogene)
- RAB27B (RAB27B, member RAS oncogene family)
- RSL1D1 (ribosomal L1 domain containing 1)
- FGF5 (fibroblast growth factor 5)
- EVC (EvC ciliary complex subunit 1)
- SENP6 (SUMO specific peptidase 6)
- GTF2H3 (general transcription factor IIH subunit 3)
- CPNE7 (copine 7)
- LMNB2 (lamin B2)
- WDR43 (WD repeat domain 43)
- ESM1 (endothelial cell specific molecule 1)
- SERPINB2 (serpin family B member 2)
- CHST5 (carbohydrate sulfotransferase 5)
- REXO4 (RNA exonuclease 4)
- NIP7 (nucleolar pre-rRNA processing protein NIP7)
- RNMT (RNA guanine-7 methyltransferase)
- EVI2A (ecotropic viral integration site 2A)
- SLC7A11 (solute carrier family 7 member 11)
- DNAJC7 (DnaJ heat shock protein family (Hsp40) member C7)
- CCDC59 (coiled-coil domain containing 59)
- DDX19A (DEAD-box helicase 19A)
- DDX28 (DEAD-box helicase 28)
- GATB (glutamyl-tRNA amidotransferase subunit B)
- DNAJB4 (DnaJ heat shock protein family (Hsp40) member B4)
- NOL8 (nucleolar protein 8)
- CMKLR2 (chemerin chemokine-like receptor 2)
- ZNF623 (zinc finger protein 623)
- HABP4 (hyaluronan binding protein 4)
- STX8 (syntaxin 8)
- PHKB (phosphorylase kinase regulatory subunit beta)
- TXNL4B (thioredoxin like 4B)
- ACO1 (aconitase 1)
- SF3B3 (splicing factor 3b subunit 3)
- TCOF1 (treacle ribosome biogenesis factor 1)
- DENR (density regulated re-initiation and release factor)
- RBM19 (RNA binding motif protein 19)
- RBM3 (RNA binding motif protein 3)
- UGCG (UDP-glucose ceramide glucosyltransferase)
- RIPOR1 (RHO family interacting cell polarization regulator 1)
- ATP6V0D1 (ATPase H+ transporting V0 subunit d1)
- NAE1 (NEDD8 activating enzyme E1 subunit 1)
- ECPAS (Ecm29 proteasome adaptor and scaffold)
- ATG14 (autophagy related 14)
- FLNC (filamin C)
- SQSTM1 (sequestosome 1)
- AADAC (arylacetamide deacetylase)
- NEDD4 (NEDD4 E3 ubiquitin protein ligase)
- GPR135 (G protein-coupled receptor 135)
- SNAPC1 (small nuclear RNA activating complex polypeptide 1)
- CLIP1 (CAP-Gly domain containing linker protein 1)
- AMDHD2 (amidohydrolase domain containing 2)
- SDAD1 (SDA1 domain containing 1)
- PGRMC2 (progesterone receptor membrane component 2)
- DIO2 (iodothyronine deiodinase 2)
- ASB1 (ankyrin repeat and SOCS box containing 1)
- CSNK2A2 (casein kinase 2 alpha 2)
- PHLPP2 (PH domain and leucine rich repeat protein phosphatase 2)
- CRIM1 (cysteine rich transmembrane BMP regulator 1)
- NMT2 (N-myristoyltransferase 2)
- CXCL3 (C-X-C motif chemokine ligand 3)
- RRP15 (ribosomal RNA processing 15 homolog)
- MOSPD1 (motile sperm domain containing 1)
- TIE1 (tyrosine kinase with immunoglobulin like and EGF like domains 1)
- PELP1 (proline, glutamate and leucine rich protein 1)
- DCTD (dCMP deaminase)
- PRPF40A (pre-mRNA processing factor 40A)
- TXNRD2 (thioredoxin reductase 2)
- DPH5 (diphthamide biosynthesis 5)
- PPP1R15A (protein phosphatase 1 regulatory subunit 15A)
- CPA3 (carboxypeptidase A3)
- IPO4 (importin 4)
- DCAF10 (DDB1 and CUL4 associated factor 10)
- MME (membrane metalloendopeptidase)
- METTL8 (methyltransferase 8, tRNA N3-cytidine)
- KIFC3 (kinesin family member C3)
- IFT38 (intraflagellar transport 38)
- TLN1 (talin 1)
- GNPDA1 (glucosamine-6-phosphate deaminase 1)
- AATF (apoptosis antagonizing transcription factor)
- ZNF667 (zinc finger protein 667)
- LARP4B (La ribonucleoprotein 4B)
- RTN4 (reticulon 4)
- UBE2M (ubiquitin conjugating enzyme E2 M)
- SETD6 (SET domain containing 6, protein lysine methyltransferase)
- MTHFD2L (methylenetetrahydrofolate dehydrogenase (NADP+ dependent) 2 like)
- POLR2C (RNA polymerase II subunit C)
- IMPACT (impact RWD domain protein)
- PRDM4 (PR/SET domain 4)
- FST (follistatin)
- PRKY (protein kinase Y-linked (pseudogene))
- PLK2 (polo like kinase 2)
- NABP1 (nucleic acid binding protein 1)
- SNX6 (sorting nexin 6)
- STUB1 (STIP1 homology and U-box containing protein 1)
- NOC4L (nucleolar complex associated 4 homolog)
- MAP9 (microtubule associated protein 9)
- RND3 (Rho family GTPase 3)
- TMEM156 (transmembrane protein 156)
- CHCHD3 (coiled-coil-helix-coiled-coil-helix domain containing 3)

Low expression (213):
KATNA1, PLAA, ERN2, CDT1, OIP5, LIMS2, CPEB3, RAD51, CYSLTR1, HABP2, H1-3, PRAMEF5, HLA-DMB, PRKACG, SCGB1D2, PLOD1, FRZB, DGCR6L, TTC9, ARHGAP33, NCAM1, TECR, NAGA, PEG3, TAB1,
RAD54B, GPR21, PHOX2B, SLC5A1, ARL6IP1, FGF14, RPL39L, CA7, NAT2, CCDC14, CLIC5, ARHGAP19, SRGAP3, GPR18, AMBP, CDKN3, KISS1, PRUNE1, CST4, GDNF, PCYT1B, EPHA3, KCNJ1, KCNH4, MTF2,
HSPB6, CKS1B, ASPN, TMPRSS2, LOC440895, TFCP2L1, COA3, TSPOAP1, TRIM9, GRM8, BARD1, ARSL, JUP, H3-3A, TMPRSS5, CD1B, GPR6, CCNB2, SENP7, C4BPA, SLC6A6, PLA2G6, QPCTL, ADM2, NUSAP1,
HOXB1, ADAM18, FBXW4P1, LST1, SLC22A7, KIF4A, LRRC15, ZNF157, GFM1, ATP8A1, KIF14, PKP1, GNMT, KRT84, ELL3, CCNE2, PCMT1, CYP2C19, CENPN, POLQ, FRK, CHEK1, CELA2B, CDC25C, COL8A2,
CTAG2, SMC4, CX3CR1, GGCX, DNAJA4, CCDC87, TPX2, SLC16A5, ST8SIA4, EPHX3, CYP4F8, STIL, IL13, POLE2, TOM1L2, POU3F1, CD3E, HECW1, CRYBB3, CCDC28B, SLC5A4, CDX2, SLC6A7, INSRR, OBSCN,
CTSG, TFDP3, COMP, SLCO1C1, SSX1, COLEC11, PDGFRA, KLHDC8A, PBK, LOC81691, PRC1, KIR2DL2, HTR1E, RACGAP1, KIF2C, PLXNA2, ECH1, GNB3, NSUN3, SPON2, SULT1A2, MYF6, COL9A1, CLDN5, PTTG1,
ANGPTL7, SPCS2, CD163, PLK4, DDX46, CRELD2, SERPINB9, CYP11B2, DNAH9, KLK2, AURKB, RAB11A, RIC3, MTRF1L, PGLYRP1, RBMXL2, GCNT4, DOC2B, ZWILCH, KIF15, AKR1D1, TRAT1, KRTAP5-8, NEFH, ADIPOR1,
IVNS1ABP, KIF11, FAM215A, KBTBD4, CACNG2, DPP8, AURKA, APOA1, IL21, CLCN2, ASF1B, ZDHHC6, CNNM4, MUC3B, CAT, IL12RB2, MPC2, PYHIN1, H1-2, SLC2A2, APOC3, VPREB3, B3GALT1, SSH3, MKI67,
KIF20A, NDC80, ZKSCAN3, TMEM59, NDUFAF1, NEK2, KRT38, CDC20, ITGB6, P2RY10, DEFB126, PIGH, SNX4

Set: MSTO-211H
Human mesothelioma cell line; established from the pleural effusion of a 62-year-old Caucasian man with mesothelioma (malignant biphasic) who did not have any prior therapy. (BRENDA Tissue and Enzyme Source Ontology, BTO_0002425)
